Organism: Homo sapiens
Source: Probes & Drugs

Targets (17):
- CYP3A4 (cytochrome P450 family 3 subfamily A member 4): biochemical pActivity 4.6
- DNAB: biochemical pActivity 5.12
- ERVW-1 (endogenous retrovirus group W member 1, envelope): biochemical pActivity 4.88
- GPR35 (G protein-coupled receptor 35): cellular pActivity 5.34
- HSD17B10 (hydroxysteroid 17-beta dehydrogenase 10): biochemical pActivity 4.4
- KMT2A (lysine methyltransferase 2A): biochemical pActivity 5.1
- MAPT (microtubule associated protein tau): biochemical pActivity 4.55
- MEN1 (menin 1): biochemical pActivity 5.1
- POLB (DNA polymerase beta): biochemical pActivity 4.3
- PTPN1 (protein tyrosine phosphatase non-receptor type 1): biochemical pActivity 6.08
- RAD51 (RAD51 recombinase): biochemical pActivity 5.3
- RECQL (RecQ like helicase): biochemical pActivity 4.4
- SAE1 (SUMO1 activating enzyme subunit 1): biochemical pActivity 5.01
- SLCO1B1 (solute carrier organic anion transporter family member 1B1): cellular pActivity 6.27
- SLCO1B3 (solute carrier organic anion transporter family member 1B3): cellular pActivity 5.85
- TGR: biochemical pActivity 4.4
- UBA2 (ubiquitin like modifier activating enzyme 2): biochemical pActivity 5.01

Compound: LOBARIC ACID
